MP_DECREASED_PULMONARY_VENTILATION
Mus musculus, MSigDB 2026.2.Mm, Mammalian Phenotype Ontology

reduction in the respiratory minute volume, or the total volume of gas per minute inspired or expired expressed in liters per minute; refers to the exchange of air between the total respiratory space and the environment

Exact source: MP:0005576

Members (36):
Ndn, Pbx3, Gpr4, Trappc2, Parp12, Mir34a, Slc5a3, Drd2, P2rx2, C9orf72, Plcb2, Ptgdr, Cpa3, Pkdcc, Catsper3, Kcnj3, Cdh26, Taar6, Phpt1, Gpsm1, Thpo, Muc5b, Lepr, Ache, Casp4,
Eps8l1, Higd1c, Pnck, Spata6, Nmral1, Ighmbp2, Pfn4, Syt17, Klk4, Aldoc, Phox2b
